Organism: Homo sapiens
Source: DGIdb

Targets (4):
- FLT3 (fms related receptor tyrosine kinase 3): DTC
- POLK (DNA polymerase kappa): DTC
- ATAD5 (ATPase family AAA domain containing 5): DTC
- KDR (kinase insert domain receptor): DTC

Compound: TCMDC-125465
